sulfasalazine BOSS
Homo sapiens, Enrichr library DSigDB

Set type: genes related to a drug: targets, kinase assay hits, perturbation signatures and literature links
Resource: http://tanlab.ucdenver.edu/DSigDB/DSigDBv1.0/

Genes (27):
ACR, LDHA, NFKB1, CCK, IL6, IL10, PITX1, MPO, TNF, HIF1A, CYREN, TAOK1, OPTN, IRF6, MAPT, NFKB2, CHUK, EREG, NPHS1, HPGD, ICAM1, GPX1, MTX1, CDT1, ABCC2,
ISYNA1, ABCG2
